# achondrogenesis type IB

Organism: Rattus norvegicus
Source: Alliance of Genome Resources disease annotations
Evidence codes: IEA electronic annotation

An achondrogenesis that has material basis in mutation in the SLC26A2 gene which results in umbilical or inguinal hernia and a prominent rounded abdomen.

Associated genes (1):
- Slc26a2 (solute carrier family 26 member 2): implicated via orthology, IEA based on SLC26A2 (Hsa)

Identifier: DOID:0080055
Synonyms: ACG1B; achondrogenesis, Fraccaro type; achondrogenesis type 1B; Fraccaro achondrogenesis
Parent terms: is a autosomal recessive disease; is a achondrogenesis; is a achondroplasia
